Organism: Homo sapiens
Source: Enrichr library Virus-Host PPI P-HIPSTer 2020
Set type: human proteins that interact, or are predicted to interact, with a virus or viral protein
Resource: http://phipster.org/

Genes (23):
- ARHGEF4 (Rho guanine nucleotide exchange factor 4)
- ATM (ATM serine/threonine kinase)
- BRCA1 (BRCA1 DNA repair associated)
- EGFR (epidermal growth factor receptor)
- ELAVL1 (ELAV like RNA binding protein 1)
- EP300 (EP300 lysine acetyltransferase)
- ESR1 (estrogen receptor 1)
- GRB2 (growth factor receptor bound protein 2)
- ITGA4 (integrin subunit alpha 4)
- RAD23B (RAD23 nucleotide excision repair protein B)
- SFN (stratifin)
- SRC (SRC proto-oncogene, non-receptor tyrosine kinase)
- STAT1 (signal transducer and activator of transcription 1)
- STAT3 (signal transducer and activator of transcription 3)
- TERF1 (telomeric repeat binding factor 1)
- TERF2 (telomeric repeat binding factor 2)
- VHL (von Hippel-Lindau tumor suppressor)
- YWHAB (tyrosine 3-monooxygenase/tryptophan 5-monooxygenase activation protein beta)
- YWHAE (tyrosine 3-monooxygenase/tryptophan 5-monooxygenase activation protein epsilon)
- YWHAG (tyrosine 3-monooxygenase/tryptophan 5-monooxygenase activation protein gamma)
- YWHAH (tyrosine 3-monooxygenase/tryptophan 5-monooxygenase activation protein eta)
- YWHAQ (tyrosine 3-monooxygenase/tryptophan 5-monooxygenase activation protein theta)
- YWHAZ (tyrosine 3-monooxygenase/tryptophan 5-monooxygenase activation protein zeta)

Set: Eastern equine encephalitis virus PE2 protein
